response to lipid (GO:0033993)
Rattus norvegicus, miEAA, GO Annotations indirect mature

microRNAs (7):
- rno-miR-103-3p
- rno-miR-107-3p
- rno-miR-19b-3p
- rno-miR-27a-5p
- rno-miR-29a-3p
- rno-miR-29b-3p
- rno-miR-29c-3p
